PMC3151543 F2
Homo sapiens, Enrichr library PFOCR Pathways 2023

Study: PMC3151543
Set type: genes read from a pathway figure of a published paper
Resource: https://pfocr.wikipathways.org/

Genes (9):
- APC (APC regulator of Wnt signaling pathway)
- AR (androgen receptor)
- BCL2 (BCL2 apoptosis regulator)
- CD28 (CD28 molecule)
- CD4 (CD4 molecule)
- CD40 (CD40 molecule)
- CD80 (CD80 molecule)
- CD86 (CD86 molecule)
- FAS (Fas cell surface death receptor)
